Organism: Homo sapiens
Source: miEAA, GO Annotations indirect mature

microRNAs (154):
hsa-miR-887-5p, hsa-miR-1827, hsa-miR-4308, hsa-miR-6780a-5p, hsa-miR-3913-5p, hsa-miR-7111-5p, hsa-miR-7106-5p, hsa-miR-5692a, hsa-miR-6799-5p, hsa-miR-3689a-3p, hsa-miR-542-3p, hsa-miR-766-3p, hsa-miR-192-5p, hsa-miR-5681a, hsa-miR-508-5p, hsa-miR-4478, hsa-miR-4679, hsa-miR-4753-3p, hsa-miR-383-3p, hsa-miR-6867-5p, hsa-miR-6165, hsa-miR-6868-3p, hsa-miR-3657, hsa-miR-103a-3p, hsa-miR-7157-5p,
hsa-miR-1471, hsa-miR-204-5p, hsa-miR-6809-3p, hsa-miR-3689c, hsa-miR-661, hsa-miR-6849-3p, hsa-miR-298, hsa-miR-30b-3p, hsa-miR-509-5p, hsa-miR-6720-5p, hsa-miR-3122, hsa-miR-6779-5p, hsa-miR-4789-5p, hsa-miR-6827-3p, hsa-miR-4768-5p, hsa-miR-1275, hsa-miR-451b, hsa-miR-1179, hsa-miR-1273h-5p, hsa-miR-4252, hsa-miR-4672, hsa-miR-6811-3p, hsa-miR-450b-5p, hsa-miR-485-5p, hsa-miR-3158-5p,
hsa-miR-548t-5p, hsa-miR-30c-1-3p, hsa-miR-619-5p, hsa-miR-6785-5p, hsa-miR-4525, hsa-miR-4723-5p, hsa-miR-124-3p, hsa-miR-3171, hsa-miR-511-3p, hsa-miR-6817-3p, hsa-miR-509-3-5p, hsa-miR-6771-5p, hsa-miR-6883-5p, hsa-miR-6511a-5p, hsa-miR-6833-3p, hsa-miR-567, hsa-miR-5588-3p, hsa-miR-4433b-5p, hsa-miR-340-3p, hsa-miR-6514-3p, hsa-miR-6501-3p, hsa-miR-3929, hsa-miR-554, hsa-miR-297, hsa-miR-149-3p,
hsa-miR-4432, hsa-miR-6506-5p, hsa-miR-1264, hsa-miR-199a-3p, hsa-miR-7110-3p, hsa-miR-625-5p, hsa-miR-4418, hsa-miR-3680-3p, hsa-miR-936, hsa-miR-3689b-3p, hsa-miR-3667-3p, hsa-miR-4292, hsa-miR-4780, hsa-miR-581, hsa-miR-378a-3p, hsa-miR-4299, hsa-miR-5089-5p, hsa-miR-623, hsa-miR-4696, hsa-miR-1910-3p, hsa-miR-4310, hsa-miR-5010-5p, hsa-miR-574-5p, hsa-miR-3129-5p, hsa-miR-507,
hsa-miR-3682-5p, hsa-miR-6768-5p, hsa-miR-203a-5p, hsa-miR-6873-3p, hsa-miR-1292-3p, hsa-miR-31-5p, hsa-miR-4665-5p, hsa-miR-7703, hsa-miR-6504-3p, hsa-miR-26b-5p, hsa-miR-1206, hsa-miR-548az-5p, hsa-miR-5088-3p, hsa-miR-222-5p, hsa-miR-548n, hsa-miR-6791-5p, hsa-miR-637, hsa-miR-7977, hsa-miR-130b-5p, hsa-miR-4787-3p, hsa-miR-1265, hsa-miR-199b-3p, hsa-miR-6870-5p, hsa-miR-4793-3p, hsa-miR-5698,
hsa-miR-3140-3p, hsa-miR-214-5p, hsa-miR-30c-2-3p, hsa-miR-5690, hsa-miR-665, hsa-miR-4669, hsa-miR-5006-3p, hsa-miR-4761-3p, hsa-miR-215-5p, hsa-miR-6788-5p, hsa-miR-2114-5p, hsa-miR-9-5p, hsa-miR-4646-3p, hsa-miR-557, hsa-miR-3191-5p, hsa-miR-6746-5p, hsa-miR-6512-3p, hsa-miR-7160-5p, hsa-miR-6780b-3p, hsa-miR-4755-5p, hsa-miR-211-5p, hsa-miR-450a-1-3p, hsa-miR-4728-5p, hsa-miR-6852-5p, hsa-miR-1303,
hsa-miR-6884-5p, hsa-miR-335-3p, hsa-miR-6734-3p, hsa-miR-6513-5p

microRNA set: positive regulation of blood pressure (GO:0045777)
